Phenotype: absent lung saccules
Species: Mus musculus
Database: Mouse Genome Informatics, Mammalian Phenotype annotations of single-gene genotypes
Description: absence of the transient dilations of the developing alveolar (or transient) ducts, which transform into a transitory alveolar duct as soon as it develops further branches; the last transitory saccule formed on each pathway is a terminal saccule that develops into an alveolar sac after birth
Identifier: MP:0010826
Synonyms: absent alveolar saccule
Parent terms: is a abnormal lung saccule morphology

Genes whose perturbation gives this phenotype (1):
- Nfib (nuclear factor I/B): Nfib<tm1Hsch>/Nfib<tm1Hsch> PMID:11850179; Nfib<tm1Rmg>/Nfib<tm1Rmg> PMID:15632069
